familial episodic pain syndrome 1
Homo sapiens, Alliance of Genome Resources disease annotations

A familial episodic pain syndrome characterized by onset in infancy of episodic debilitating upper body pain triggered by fasting, cold, and physical stress that has material basis in heterozygous mutation in the TRPA1 gene on chromosome 8q13.

Identifier: DOID:0111729
Synonyms: FAMILIAL EPISODIC PAIN SYNDROME WITH PREDOMINANTLY UPPER BODY INVOLVEMENT; FEPS1; TRPA1-RELATED CONDITION
Parent terms: is a autosomal dominant disease; is a familial episodic pain syndrome
Evidence codes: IAGP association of genotype and phenotype

Associated genes (1):
- TRPA1 (transient receptor potential cation channel subfamily A member 1): implicated, IAGP
